# primary ciliary dyskinesia 41

Organism: Rattus norvegicus
Source: Alliance of Genome Resources disease annotations
Evidence codes: IEA electronic annotation

A primary ciliary dyskinesia characterized by hyperkinetic ciliary beat patterns, defects in ciliary orientation, chronic sinusitis, otitis media, and bronchiectasis that has material basis in homozygous or compound heterozygous mutation in the GAS2L2 gene on chromosome 17q12.

Associated genes (1):
- Gas2l2 (growth arrest-specific 2 like 2): implicated via orthology, IEA based on GAS2L2 (Hsa), Gas2l2 (Mmu)

Identifier: DOID:0111858
Synonyms: CILD41; GAS2L2-RELATED CONDITION
Parent terms: is a autosomal recessive disease; is a primary ciliary dyskinesia
